increased cellular cadmium level during cellular response to cadmium ion
Schizosaccharomyces pombe, PomBase single-locus phenotype annotations

A cell phenotype observed in the vegetative growth phase of the life cycle in which the amount of cadmium ions measured in a cell is higher than normal during a cellular response to cadmium ion.

Identifier: FYPO:0003385
Synonyms: increased cellular cadmium ion level during cellular response to cadmium; increased cellular cadmium level during cellular response to cadmium; increased cellular cadmium level during cellular response to cadmium during vegetative growth
Parent terms: is a increased level of substance in cell during vegetative growth

Genes whose perturbation gives this phenotype (1):
- coq8 (protein kinase COQ8): coq8delta (deletion, Substance quantification) PMID:21818608
